Disease: Cole-Carpenter syndrome
Species: Mus musculus
Database: Alliance of Genome Resources disease annotations
Description: An osteogenesis imperfecta characterized by craniosynostosis, communicating hydrocephalus, ocular proptosis, marked postnatal growth failure, and distinctive facial appearance.
Identifier: DOID:0060438
Synonyms: bone fragility with craniosynostosis, ocular proptosis, hydrocephalus, and distinctive facial features
Parent terms: is a hydrocephalus; is a osteogenesis imperfecta; is a syndrome; is a craniosynostosis; is a Eye Abnormalities
Evidence codes: IEA electronic annotation

Associated genes (2):
- Sec24d (SEC24 homolog D, COPII coat complex component): implicated via orthology, IEA based on SEC24D (Hsa)
- P4hb (prolyl 4-hydroxylase, beta polypeptide): implicated via orthology, IEA based on P4HB (Hsa)
